REST_HepG2_hg19_4 (part 3 of 3)
Homo sapiens, Harmonizome dataset ENCODE Transcription Factor Binding Site Profiles

Set type: transcription factor binding site profile
Association: gene-transcription factor binding site profile associations by binding of transcription factor near transcription start site of gene in cell line
Measurement: transcription factor DNA-binding by ChIP-seq

Genes, continued:
RANBP9 RANGRF RAP1B RAP1GAP RAP1GDS1 RAP2B RAPGEF1 RAPGEF5 RAPGEF6 RAPH1 RARRES2 RARS1 RARS2 RASA1 RASAL2 RASD1 RASL11A RASSF4 RASSF7 RAVER1 RB1 RB1CC1 RBAK RBAK-RBAKDN RBBP4
RBBP5 RBBP6 RBBP8 RBBP9 RBCK1 RBFA RBFOX2 RBIS RBKS RBL1 RBL2 RBM10 RBM12 RBM12B RBM12B-AS1 RBM14 RBM14-RBM4 RBM15 RBM15B RBM18 RBM22 RBM25 RBM26 RBM26-AS1 RBM27
RBM28 RBM3 RBM33 RBM34 RBM39 RBM4 RBM42 RBM45 RBM48 RBM4B RBM5 RBM6 RBM7 RBM8A RBMS1 RBMXL1 RBP4 RBPJ RBPMS RBSN RBX1 RC3H2 RCBTB2 RCC1 RCC1L
RCE1 RCHY1 RCL1 RCOR1 RCOR3 RDH10 RDH11 RDH14 RDX RECQL RECQL5 REEP5 REEP6 REL RELB RELL1 RELL2 RELT REPIN1 REPS1 RERE RESF1 RESP18 REST RETREG2
RETREG3 RETSAT REV1 REV3L REX1BD REXO1 RFC1 RFC2 RFC3 RFC4 RFESD RFK RFT1 RFWD3 RFX3 RFX4 RFXANK RGL2 RGL4 RGP1 RGPD5 RGPD6 RGPD8 RGS17 RGS2
RGS5 RGS7 RGS9BP RHBDD1 RHBDD3 RHBDF2 RHBG RHEB RHEBL1 RHOA RHOB RHOBTB3 RHOT2 RHOU RHPN2 RIC3 RIC8A RIC8B RICTOR RIDA RIF1 RIGI RILP RIMKLA RIMOC1
RIMS2 RIN2 RING1 RINT1 RIOK1 RIOK2 RIOX1 RIOX2 RIPK2 RIPK4 RIT1 RITA1 RLF RLIG1 RLIM RMC1 RMDN3 RMI1 RMND1 RMND5A RMND5B RMP64 RMRP RNASE4 RNASEH1
RNASEH2A RNASEK RNASEK-C17orf49 RNASET2 RND1 RNF103 RNF103-CHMP3 RNF11 RNF111 RNF113A RNF114 RNF115 RNF123 RNF125 RNF126 RNF13 RNF130 RNF138 RNF139 RNF144B RNF145 RNF146 RNF149 RNF166 RNF168
RNF181 RNF185 RNF19A RNF19B RNF2 RNF20 RNF213 RNF220 RNF222 RNF24 RNF25 RNF31 RNF34 RNF4 RNF40 RNF43 RNF44 RNF5P1 RNF6 RNF7 RNF8 RNFT1 RNGTT RNH1 RNMT
RNPC3 RNPEP RNPEPL1 RNPS1 RNU11 RNU12 RNU4ATAC RO60 ROBO3 ROCK2 ROMO1 RPAIN RPAP1 RPAP2 RPAP3 RPE RPF1 RPF2 RPH3A RPH3AL RPIA RPL10 RPL10A RPL11 RPL12
RPL13 RPL13A RPL13AP5 RPL14 RPL15 RPL17 RPL17-C18orf32 RPL18 RPL18A RPL19 RPL21 RPL21P28 RPL22 RPL22L1 RPL23 RPL23A RPL23AP53 RPL23AP7 RPL24 RPL26 RPL26L1 RPL27 RPL27A RPL28 RPL29
RPL3 RPL30 RPL31 RPL32 RPL34 RPL35 RPL35A RPL36 RPL36A RPL36A-HNRNPH2 RPL36AL RPL37 RPL37A RPL38 RPL39 RPL4 RPL41 RPL5 RPL6 RPL7 RPL7A RPL7L1 RPL8 RPL9 RPLP0
RPLP1 RPLP2 RPN1 RPN2 RPP14 RPP25L RPP30 RPP38 RPP38-DT RPP40 RPPH1 RPRD1B RPRD2 RPS10 RPS10-NUDT3 RPS11 RPS12 RPS13 RPS14 RPS15 RPS15A RPS16 RPS17 RPS19 RPS2
RPS20 RPS21 RPS23 RPS24 RPS25 RPS26 RPS27 RPS27A RPS27L RPS28 RPS29 RPS3 RPS3A RPS4X RPS4Y1 RPS5 RPS6 RPS6KA3 RPS6KB1 RPS6KC1 RPS7 RPS8 RPS9 RPSA RPTOR
RPUSD3 RPUSD4 RRAGA RRAGB RRAS RRBP1 RREB1 RRM1 RRM2B RRN3 RRN3P3 RRP1 RRP15 RRP1B RRP7A RRP8 RRP9 RRS1 RSAD1 RSBN1 RSBN1L RSF1 RSL1D1 RSL24D1 RSPH3
RSPRY1 RSRC1 RSRC2 RSRP1 RSU1 RTBDN RTEL1 RTEL1-TNFRSF6B RTF2 RTKN RTKN2 RTL10 RTN2 RTN3 RTN4 RTRAF RTTN RUFY1 RUFY2 RUMY4 RUNDC3A RUSC2 RUSF1 RUVBL1 RUVBL2
RWDD1 RWDD2A RWDD2B RWDD3 RXFP3 RYBP RYK S100A13 S100P S100PBP SAAL1 SAC3D1 SACK1D SACM1L SAE1 SAFB SAFB2 SAMD10 SAMD4A SAMD4B SAMD8 SAMHD1 SAMM50 SAMTOR SAP130
SAP18 SAP30 SAP30BP SAP30L SAR1A SAR1B SARAF SARDH SARM1 SARNP SARS2 SART1 SART3 SASH1 SASS6 SAT1 SAT2 SAV1 SAYSD1 SBDS SBDSP1 SBF2 SBNO2 SC5D SCAF1
SCAF11 SCAF8 SCAMP1 SCAMP3 SCAMP5 SCAND1 SCAND3 SCAP SCARB1 SCARB2 SCARNA13 SCARNA16 SCARNA17 SCARNA2 SCARNA27 SCCPDH SCD SCFD1 SCFD2 SCG2 SCG3 SCGN SCHIP1 SCLT1 SCLY
SCML1 SCN1A SCN2A SCN3B SCN9A SCNM1 SCO1 SCRIB SCRN1 SCRN3 SCRT1 SCRT2 SCYL3 SDAD1 SDC1 SDC2 SDC4 SDCBP SDCBP2 SDCCAG8 SDE2 SDF4 SDHAF2 SDHAF4 SDHAP1
SDHAP2 SDHC SDHD SDR39U1 SDSL SEC11A SEC11C SEC13 SEC14L1 SEC14L4 SEC14L5 SEC16A SEC22A SEC22B SEC22C SEC23A SEC23B SEC23IP SEC24A SEC24C SEC24D SEC31A SEC61B SEC61G SEC62
SEC63 SECISBP2 SECISBP2L SEH1L SEL1L SELENBP1 SELENOF SELENOH SELENOI SELENOK SELENOP SELENOT SELENOW SEMA3G SEMA4C SEMA4F SEMA4G SEMA6A SEMA6C SEMA7A SENP1 SENP5 SENP6 SENP7 SEPHS1
SEPHS2 SEPSECS SEPTIN10 SEPTIN11 SEPTIN2 SEPTIN7 SEPTIN7P2 SEPTIN7P9 SERAC1 SERBP1 SERF1A SERF1B SERF2-C15ORF63 SERINC1 SERINC5 SERP1 SERPINA10 SERPINA11 SERPINA3 SERPINA6 SERPINB1 SERPINB9 SERPINC1 SERPIND1 SERPINE1
SERPINF1 SERPINF2 SERPINI1 SERTAD1 SERTAD2 SERTAD3 SESN1 SESN2 SETBP1 SETD1A SETD1B SETD2 SETD3 SETD4 SETD5 SETD6 SETD9 SETDB1 SETDB2 SETMAR SETX SEZ6 SEZ6L SEZ6L2 SF1
SF3A2 SF3A3 SF3B1 SF3B2 SF3B3 SF3B4 SF3B5 SF3B6 SFPQ SFR1 SFSWAP SFT2D1 SFT2D3 SFXN1 SFXN4 SFXN5 SGCE SGF29 SGK2 SGMS1 SGO1 SGO2 SGSM2 SGTA SH2B1
SH3BGRL2 SH3BP5L SH3GL1 SH3GLB1 SH3PXD2A SH3YL1 SHARPIN SHB SHC1 SHF SHFL SHLD2 SHMT2 SHOC2 SHPK SHPRH SHROOM1 SIAH1 SIAH2 SIGMAR1 SIKE1 SIL1 SIN3A SINHCAF SIPA1
SIPA1L3 SIRAL1 SIRAL2 SIRT1 SIRT5 SIRT6 SIRT7 SIVA1 SIX4 SIX5 SKA1 SKA2 SKA3 SKAP2 SKIC3 SKIC8 SKIDA1 SKIL SKOR1 SKP1 SKP2 SLAIN2 SLBP SLC10A3 SLC11A2
SLC12A2 SLC12A4 SLC12A5 SLC13A5 SLC15A4 SLC16A1 SLC16A13 SLC16A3 SLC16A6 SLC17A2 SLC17A5 SLC17A6 SLC17A9 SLC19A2 SLC19A3 SLC1A4 SLC1A5 SLC20A1 SLC20A2 SLC22A23 SLC22A3 SLC22A4 SLC25A1 SLC25A10 SLC25A12
SLC25A13 SLC25A15 SLC25A16 SLC25A19 SLC25A20 SLC25A21 SLC25A28 SLC25A3 SLC25A30 SLC25A32 SLC25A33 SLC25A36 SLC25A38 SLC25A39 SLC25A4 SLC25A40 SLC25A45 SLC25A51 SLC25A6 SLC26A1 SLC26A2 SLC26A4 SLC26A6 SLC28A1 SLC29A4
SLC2A1 SLC2A10 SLC2A3 SLC2A4RG SLC2A8 SLC30A1 SLC30A10 SLC30A4 SLC30A5 SLC30A6 SLC30A7 SLC30A9 SLC31A1 SLC33A1 SLC33A2 SLC35A1 SLC35A3 SLC35A5 SLC35B1 SLC35B2 SLC35B3 SLC35C1 SLC35D1 SLC35D2 SLC35E1
SLC35E2A SLC35E2B SLC35E3 SLC35F1 SLC35F4 SLC35F5 SLC35F6 SLC35G1 SLC35G2 SLC35H1 SLC36A1 SLC36A4 SLC38A10 SLC38A12 SLC38A2 SLC38A3 SLC38A6 SLC38A9 SLC39A1 SLC39A10 SLC39A11 SLC39A13 SLC39A14 SLC39A3 SLC39A4
SLC39A6 SLC39A9 SLC3A2 SLC40A1 SLC43A1 SLC44A1 SLC45A4 SLC49A4 SLC4A1AP SLC4A2 SLC50A1 SLC51A SLC51B SLC52A2 SLC5A1 SLC5A2 SLC5A3 SLC5A6 SLC5A9 SLC60A2 SLC66A1 SLC66A3 SLC67A2 SLC68A1 SLC6A5
SLC6A6 SLC6A8 SLC6A9 SLC71A1 SLC71A3P SLC75A1 SLC7A11 SLC7A14 SLC7A2 SLC7A5 SLC7A5P1 SLC7A5P2 SLC7A6 SLC7A6OS SLC8A2 SLC9A1 SLC9A5 SLC9A8 SLC9B1 SLC9B2 SLCO1C1 SLCO4A1 SLCO4C1 SLF1 SLIRP
SLITRK1 SLMAP SLTM SLU7 SLURP1 SLX1A SLX1A-SULT1A3 SLX1B SLX1B-SULT1A4 SLX4IP SLX9 SMA4 SMAD3 SMAD4 SMAD5 SMAD6 SMAP1 SMARCA1 SMARCA5 SMARCAD1 SMARCB1 SMARCC1 SMARCC2 SMARCD1 SMARCD2
SMARCE1 SMC2 SMC3 SMC5 SMC6 SMCHD1 SMCO4 SMCR8 SMDT1 SMG1 SMG5 SMG7 SMG7-AS1 SMG8 SMIM12 SMIM13 SMIM14 SMIM15 SMIM19 SMIM20 SMIM26 SMIM29 SMIM8 SMN1 SMN2
SMNDC1 SMOC1 SMOX SMPD3 SMPD4 SMPDL3A SMTN SMU1 SMURF2 SMYD2 SMYD5 SNAI1 SNAP23 SNAP25 SNAP47 SNAPC2 SNAPC3 SNAPC4 SNAPC5 SNAR-A1 SNAR-A2 SND1 SNF8 SNHG1 SNHG10
SNHG11 SNHG12 SNHG20 SNHG29 SNHG3 SNHG32 SNHG4 SNHG5 SNHG6 SNHG7 SNHG8 SNHG9 SNORA13 SNORA14B SNORA16A SNORA17A SNORA17B SNORA21 SNORA24 SNORA26 SNORA3A SNORA44 SNORA48 SNORA50C SNORA52
SNORA57 SNORA6 SNORA61 SNORA64 SNORA67 SNORA70 SNORA71D SNORA71E SNORA78 SNORA7A SNORA80B SNORA84 SNORD101 SNORD104 SNORD105 SNORD110 SNORD12 SNORD12B SNORD12C SNORD15A SNORD16 SNORD18A SNORD1C SNORD2 SNORD24
SNORD25 SNORD26 SNORD27 SNORD28 SNORD29 SNORD35B SNORD36B SNORD42B SNORD43 SNORD45A SNORD45C SNORD46 SNORD48 SNORD49A SNORD49B SNORD50A SNORD50B SNORD54 SNORD55 SNORD58A SNORD58B SNORD59A SNORD60 SNORD68 SNORD74
SNORD75 SNORD76 SNORD77 SNORD88A SNORD88B SNORD95 SNORD96A SNRNP200 SNRNP27 SNRNP35 SNRNP40 SNRNP48 SNRNP70 SNRPA SNRPA1 SNRPB SNRPB2 SNRPC SNRPD1 SNRPD2 SNRPD3 SNRPE SNRPF SNRPG SNTB1
SNTB2 SNTG1 SNURF SNX1 SNX11 SNX13 SNX14 SNX16 SNX17 SNX18 SNX2 SNX21 SNX24 SNX25 SNX29 SNX3 SNX30 SNX33 SNX5 SNX6 SNX7 SNX8 SNX9 SOAT1 SOAT2
SOCS1 SOCS2 SOCS4 SOCS5 SOCS7 SOD1 SOD2 SON SORBS1 SORL1 SOS1 SOS2 SOWAHC SOX12 SOX13 SOX9 SP100 SP140L SP2 SP3 SP5 SPA17 SPAG16 SPAG4 SPAG7
SPAG9 SPAST SPATA17 SPATA2 SPATA2L SPATA33 SPATS2 SPATS2L SPC25 SPCS1 SPCS2 SPCS3 SPDL1 SPECC1L SPEN SPEN-AS1 SPG11 SPG7 SPHK1 SPHK2 SPIDR SPIN3 SPINT3 SPIRE2 SPMIP4
SPNS1 SPOP SPOPL SPPL2A SPPL2B SPR SPRED1 SPRED2 SPRTN SPRY1 SPRY2 SPRY4 SPRYD3 SPRYD4 SPRYD7 SPSB2 SPTAN1 SPTBN1 SPTLC1 SPTLC2 SPTSSA SPTY2D1 SQLE SQOR SRA1
SRARP SRBD1 SRC SRCAP SRCIN1 SRD5A1 SRD5A3 SREBF1 SREBF2 SREK1 SREK1IP1 SRF SRFBP1 SRGAP1 SRGAP2B SRP14 SRP19 SRP54 SRP68 SRP72 SRP9 SRPK1 SRPRA SRRD SRRM1
SRRM2 SRRM3 SRRM4 SRRT SRSF1 SRSF10 SRSF11 SRSF2 SRSF3 SRSF4 SRSF5 SRSF6 SRSF7 SRSF8 SRSF9 SRXN1 SS18 SSB SSBP1 SSBP2 SSNA1 SSR1 SSR2 SSR3 SST
SSUH2 SSX2IP ST13 ST20 ST20-AS1 ST20-MTHFS ST3GAL2 ST3GAL3 ST6GAL1 ST7 ST7-AS1 ST7-OT4 ST7L ST8SIA3 STAG1 STAG2 STAG3L1 STAG3L2 STAG3L3 STAG3L4 STAM STAM2 STAMBP STARD3 STARD3NL
STARD4 STARD5 STARD7 STAT1 STAT2 STAT5B STAT6 STAU1 STAU2 STBD1 STC2 STEAP1 STEAP2 STIM1 STIM2 STIP1 STK11 STK11IP STK16 STK17A STK17B STK25 STK26 STK35 STK36
STK38L STK39 STK4 STKLD1 STMN1 STMN2 STMN3 STMP1 STN1 STOML2 STPG2 STRA13 STRADA STRADB STRAP STRIP1 STRIP2 STRN STRN3 STT3A STT3B STX10 STX12 STX16 STX16-NPEPL1
STX17 STX18 STX4 STX6 STX7 STX8 STXBP3 STXBP4 STXBP5L STXBP6 STYX STYXL1 SUB1 SUCLA2 SUCLG1 SUCLG2 SUCO SUFU SUGCT SUGP1 SUGP2 SUGT1 SULT1A3 SULT1A4 SULT2A1
SUMF1 SUMF2 SUMO2 SUMO3 SUN2 SUN5 SUPT16H SUPT3H SUPT4H1 SUPT5H SUPT7L SUPV3L1 SURF4 SURF6 SUV39H2 SVOP SWI5 SWSAP1 SWT1 SYAP1 SYMPK SYN1 SYNCRIP SYNDIG1L SYNGAP1
SYNJ1 SYNJ2 SYNM SYNRG SYP SYPL1 SYT14 SYT4 SYT5 SYT6 SYT7 SYVN1 SZT2 TAAR5 TAB1 TAB2 TACO1 TADA1 TADA2A TADA3 TAF1 TAF10 TAF11 TAF12 TAF13
TAF15 TAF1B TAF1D TAF2 TAF3 TAF4 TAF5 TAF5L TAF6 TAF7 TAF8 TAF9 TAMM41 TANGO6 TAOK1 TAOK2 TAOK3 TAPBPL TARBP2 TARDBP TARS1 TARS2 TARS3 TAS1R1 TASOR
TATDN1 TATDN2 TATDN3 TAX1BP1 TAX1BP3 TBC1D13 TBC1D14 TBC1D15 TBC1D16 TBC1D19 TBC1D2 TBC1D20 TBC1D22A TBC1D22B TBC1D23 TBC1D30 TBC1D32 TBC1D4 TBC1D5 TBC1D7 TBC1D8 TBCB TBCC TBCCD1 TBCD
TBCE TBCK TBK1 TBL1X TBL1XR1 TBL2 TBL3 TBP TBPL1 TBX3 TBX6 TBXAS1 TCAF1 TCAIM TCEA1 TCEA3 TCEAL1 TCEANC2 TCERG1 TCF12 TCF25 TCF7L2 TCHP TCIM TCIRG1
TCP1 TCP11L1 TCTA TCTN1 TCTN3 TDG TDP1 TDP2 TDRD3 TDRD7 TDRP TECPR1 TECPR2 TECR TEDC2 TEFM TEKT4P2 TELO2 TEN1 TEN1-CDK3 TENT4A TENT5A TENT5C TEP1 TERC
TERF1 TERF2 TERF2IP TES TESK1 TESK2 TET1 TEX10 TEX14 TEX22 TEX261 TEX264 TEX9 TF TFAM TFAP4 TFB1M TFB2M TFCP2 TFDP2 TFE3 TFG TFIP11 TFPT TFRC
TGDS TGFA TGFBI TGFBR2 TGIF2 TGIF2-RAB5IF TGOLN2 TGS1 THADA THAP1 THAP11 THAP2 THAP4 THAP5 THAP6 THAP7 THAP7-AS1 THAP9 THBS3 THEM4 THEM6 THG1L THNSL1 THOC1 THOC2
THOC6 THPO THRAP3 THRB THSD1P1 THUMPD1 THUMPD2 THUMPD3 THYN1 TIA1 TIAL1 TIGD1 TIGD2 TIGD3 TIGD5 TIGD6 TIMCC TIMELESS TIMM10B TIMM13 TIMM17A TIMM21 TIMM22 TIMM23 TIMM29
TIMM44 TIMM50 TIMM8A TIMM8B TIMM9 TIMMDC1 TIMP3 TINAG TINF2 TIPARP TIPARP-AS1 TIPIN TJAP1 TJP2 TK1 TK2 TKFC TKT TLCD1 TLCD4-RWDD3 TLE1 TLE3 TLE6 TM2D1 TM2D2
TM2D3 TM4SF1 TM4SF5 TM7SF2 TM7SF3 TM9SF1 TM9SF2 TM9SF3 TM9SF4 TMA16 TMBIM1 TMBIM4 TMBIM6 TMCO1 TMCO6 TMED1 TMED10 TMED2 TMED4 TMED7 TMED7-TICAM2 TMED9 TMEM101 TMEM106A TMEM106B
TMEM11 TMEM116 TMEM121B TMEM123 TMEM126A TMEM126B TMEM127 TMEM128 TMEM131 TMEM131L TMEM134 TMEM135 TMEM138 TMEM140 TMEM141 TMEM144 TMEM145 TMEM147 TMEM14A TMEM14B TMEM14C TMEM150A TMEM151B TMEM161B TMEM165
TMEM167A TMEM167B TMEM168 TMEM169 TMEM170A TMEM170B TMEM175 TMEM177 TMEM179 TMEM179B TMEM18 TMEM181 TMEM183A TMEM183BP TMEM184C TMEM186 TMEM187 TMEM192 TMEM196 TMEM198 TMEM198B TMEM205 TMEM208 TMEM209 TMEM214
TMEM216 TMEM217 TMEM219 TMEM222 TMEM223 TMEM229A TMEM230 TMEM237 TMEM238 TMEM242 TMEM243 TMEM248 TMEM250 TMEM256 TMEM256-PLSCR3 TMEM259 TMEM263 TMEM267 TMEM268 TMEM37 TMEM39A TMEM39B TMEM41A TMEM41B TMEM42
TMEM43 TMEM45A TMEM50B TMEM51 TMEM51-AS1 TMEM52 TMEM59 TMEM60 TMEM63B TMEM64 TMEM65 TMEM68 TMEM69 TMEM72-AS1 TMEM79 TMEM87A TMEM87B TMEM94 TMEM97 TMEM9B TMF1 TMPO TMPPE TMSB10 TMT1B
TMTC1 TMTC3 TMUB2 TMX1 TMX2 TMX2-CTNND1 TMX3 TMX4 TNFAIP2 TNFAIP3 TNFAIP8 TNFRSF10B TNFRSF10D TNFRSF12A TNFRSF21 TNFSF10 TNFSF15 TNFSF4 TNKS2 TNNC1 TNNI3 TNPO2 TNPO3 TNR TNRC18
TNS1 TNS2 TNS3 TOB1 TOB2 TOB2P1 TOE1 TOGARAM1 TOLLIP TOM1 TOMM20 TOMM22 TOMM34 TOMM40 TOMM5 TOMM6 TOMM7 TOMM70 TOP1 TOP1MT TOP3A TOP3B TOPORS TOR1A TOR1AIP1
TOR1AIP2 TOR1B TOR4A TOX4 TP53 TP53BP2 TP53I3 TP53INP1 TP53INP2 TP53TG1 TPCN1 TPD52 TPD52L2 TPGS1 TPH2 TPI1 TPI1P2 TPK1 TPMT TPP2 TPR TPRG1L TPRKB TPRN TPST1
TPT1 TPX2 TRA2A TRA2B TRADD TRAF3IP2-AS1 TRAF4 TRAF6 TRAF7 TRAK2 TRAM1 TRAM2 TRAPPC12 TRAPPC13 TRAPPC14 TRAPPC2L TRAPPC3 TRAPPC4 TRAPPC6B TRAPPC8 TRDMT1 TRIAP1 TRIB1 TRIB3 TRIM15
TRIM23 TRIM24 TRIM25 TRIM28 TRIM32 TRIM33 TRIM35 TRIM37 TRIM4 TRIM41 TRIM44 TRIM46 TRIM47 TRIM52 TRIM65 TRIM67 TRIM71 TRIM8 TRIM9 TRIP11 TRIP12 TRIP4 TRIQK TRIR TRMO
TRMT1 TRMT10A TRMT10C TRMT11 TRMT112 TRMT13 TRMT1L TRMT2A TRMT44 TRMT5 TRMT6 TRMT61A TRMT61B TRMU TRNAU1AP TRNP1 TRNT1 TRPC1 TRPC4AP TRPC7 TRPM7 TRUB1 TRUB2 TSACC TSC1
TSC22D2 TSEN15 TSEN2 TSEN34 TSEN54 TSFM TSG101 TSGA10 TSKU TSLIG1 TSLIG2 TSLIG3A TSLIG3B TSN TSNARE1 TSNAX TSNAX-DISC1 TSNAXIP1 TSPAN17 TSPAN3 TSPAN31 TSPAN4 TSPOAP1 TSPYL1 TSPYL2
TSPYL4 TSR1 TSR3 TSSC4 TSSK6 TST TSTD2 TTC1 TTC12 TTC14 TTC17 TTC19 TTC21B TTC23L TTC27 TTC3 TTC31 TTC32 TTC38 TTC39B TTC4 TTC41P TTC8 TTC9B TTC9C
TTI1 TTI2 TTLL11 TTLL12 TTLL4 TTLL5 TTPAL TTR TUBA1B TUBA1C TUBA4A TUBA4B TUBB2A TUBB2B TUBB3 TUBB4B TUBD1 TUBG1 TUBG2 TUBGCP3 TUBGCP4 TUBGCP5 TUFM TUFT1 TUSC2
TUT1 TUT7 TVP23B TVP23C TVP23C-CDRT4 TWF2 TWNK TXLNA TXLNG TXN TXNDC11 TXNDC12 TXNDC15 TXNDC17 TXNDC5 TXNDC9 TXNIP TXNL1 TXNL4A TXNL4B TXNRD2 TXNRD3 TYK2 TYMP TYMS
TYMSOS TYW1 TYW1B TYW3 TYW5 U2AF1 U2AF2 U2SURP UAP1 UBA2 UBA3 UBA52 UBA6 UBAC2 UBAC2-AS1 UBALD1 UBAP1 UBAP2 UBAP2L UBB UBC UBE2A UBE2B UBE2D1 UBE2D2
UBE2D3 UBE2D4 UBE2E1 UBE2E3 UBE2F UBE2F-SCLY UBE2G1 UBE2H UBE2J1 UBE2J2 UBE2K UBE2L3 UBE2M UBE2Q1 UBE2R2 UBE2S UBE2V2 UBE2W UBE2Z UBE3A UBE3B UBE3D UBE4B UBFD1 UBIAD1
UBL3 UBL7 UBLCP1 UBN1 UBN2 UBOX5 UBP1 UBQLN1 UBQLN4 UBR2 UBR3 UBR4 UBR5 UBTD1 UBTF UBXN1 UBXN2A UBXN4 UBXN7 UBXN8 UCHL3 UCHL5 UCK2 UCKL1 UCN
UEVLD UFC1 UFL1 UFM1 UFSP1 UGCG UGDH UGGT1 UGGT2 UGP2 UGT2A3 UGT2B7 UHMK1 UHRF2 UIMC1 ULK1 UMPS UNC13A UNC45A UNC50 UNC80 UNC93A UNK UPF1 UPF2
UPF3A UPP1 UQCC1 UQCC2 UQCC3 UQCC5 UQCC6 UQCR10 UQCRB UQCRC1 UQCRC2 UQCRH UQCRQ URB1 URB1-DT URB2 URGCP URGCP-MRPS24 UROD UROS USE1 USF1 USF2 USF3 USO1
USP1 USP10 USP13 USP14 USP15 USP16 USP18 USP20 USP21 USP24 USP28 USP3 USP30 USP31 USP32 USP33 USP34 USP35 USP36 USP37 USP38 USP39 USP4 USP40 USP42
USP45 USP47 USP48 USP53 USP7 USP8 USPL1 UTP11 UTP14A UTP15 UTP18 UTP20 UTP23 UTP25 UTP3 UTP4 UTP6 UTS2B UVSSA UXS1 VAC14 VAMP1 VAMP2 VAMP4 VAMP5
VASN VAV2 VAX2 VCF1 VCF2 VCL VCP VCPIP1 VCPKMT VDAC1 VDAC2 VDAC3 VEGFA VEZF1 VEZT VGF VHL VIL1 VIP VIRMA VKORC1 VMA12 VMA21 VMA22 VMAC
VMO1 VMP1 VNN3P VPS11 VPS13B VPS16 VPS18 VPS25 VPS26A VPS26B VPS26C VPS28 VPS29 VPS33A VPS33B VPS35 VPS35L VPS36 VPS37A VPS37C VPS45 VPS4A VPS4B VPS54 VPS72
VPS8 VPS9D1 VRK2 VSIG10 VSIG10L VSNL1 VSTM2A VSTM2L VSX1 VTA1 VTI1A VTN VTRNA1-1 VTRNA1-2 VTRNA1-3 VWA1 VWA8 VWC2L VWCE WAC WAPL WARS2 WASF1 WASF2 WASH2P
WASH3P WASH5P WASH7P WASHC2A WASHC2C WASHC3 WASHC4 WASHC5 WASL WBP1 WBP11 WBP2 WBP4 WDCP WDFY1 WDFY2 WDHD1 WDPCP WDR1 WDR11 WDR12 WDR20 WDR24 WDR26 WDR27
WDR31 WDR33 WDR35 WDR36 WDR37 WDR4 WDR43 WDR44 WDR45B WDR47 WDR48 WDR5 WDR53 WDR55 WDR59 WDR5B WDR6 WDR70 WDR74 WDR75 WDR81 WDR82 WDR87 WDR89 WDR90
WDR91 WDR93 WDSUB1 WEE1 WFS1 WHAMM WHAMMP3 WHRN WIPI1 WIPI2 WNK1 WNK4 WRAP53 WRN WRNIP1 WSB1 WTAP WWC2 WWC2-AS2 WWOX WWP1 WWP2 WWTR1-AS1 XAB2 XBP1
XKR4 XKR7 XKR9 XPA XPC XPNPEP3 XPO1 XPO4 XPO5 XPOT XPR1 XRCC2 XRCC4 XRCC5 XRCC6 XRN1 XRN2 XRRA1 XTBD1 XYLB YAE1 YAF2 YAP1 YARS1 YARS2
YBEY YBX1 YBX3 YDJC YEATS4 YES1 YIF1A YIPF2 YIPF3 YIPF4 YIPF5 YIPF6 YJU2B YKT6 YLPM1 YME1L1 YPEL2 YPEL3 YPEL5 YTHDC1 YTHDC2 YTHDF1 YTHDF2 YTHDF3 YWHAB
YWHAE YWHAG YWHAQ YWHAZ YY1 YY1AP1 ZBED11 ZBED5 ZBED8 ZBTB1 ZBTB10 ZBTB11 ZBTB14 ZBTB2 ZBTB20 ZBTB25 ZBTB26 ZBTB35 ZBTB37 ZBTB4 ZBTB40 ZBTB41 ZBTB42 ZBTB43 ZBTB45
ZBTB49 ZBTB5 ZBTB6 ZBTB7B ZC2HC1A ZC2HC1C ZC3H10 ZC3H12A ZC3H12D ZC3H14 ZC3H15 ZC3H18 ZC3H3 ZC3H4 ZC3H6 ZC3H7A ZC3H7B ZC3H8 ZC3HAV1 ZC3HC1 ZCCHC10 ZCCHC14 ZCCHC17 ZCCHC2 ZCCHC3
ZCCHC4 ZCCHC7 ZCCHC8 ZCCHC9 ZCRB1 ZCWPW1 ZDHHC14 ZDHHC16 ZDHHC17 ZDHHC21 ZDHHC22 ZDHHC3 ZDHHC4 ZDHHC5 ZDHHC6 ZDHHC7 ZDHHC8BP ZEB1 ZEB1-AS1 ZER1 ZFAND1 ZFAND2A ZFAND2B ZFAND3 ZFAND5
ZFAS1 ZFAT ZFC3H1 ZFHX2 ZFHX3 ZFP1 ZFP30 ZFP36 ZFP36L1 ZFP36L2 ZFP37 ZFP62 ZFP64 ZFP69B ZFP90 ZFP91 ZFP91-CNTF ZFPL1 ZFTRAF1 ZFYVE16 ZFYVE26 ZFYVE27 ZG16B ZGPAT ZGRF1
ZHX1 ZHX1-C8orf76 ZHX2 ZIM2 ZKSCAN1 ZKSCAN2 ZKSCAN3 ZKSCAN4 ZKSCAN5 ZKSCAN8 ZMAT2 ZMAT3 ZMAT5 ZMIZ1 ZMPSTE24 ZMYND12 ZMYND8 ZNF10 ZNF101 ZNF121 ZNF124 ZNF133 ZNF138 ZNF140 ZNF142
ZNF143 ZNF146 ZNF148 ZNF165 ZNF174 ZNF180 ZNF181 ZNF184 ZNF189 ZNF195 ZNF197 ZNF2 ZNF202 ZNF205 ZNF207 ZNF212 ZNF213 ZNF219 ZNF23 ZNF236 ZNF24 ZNF248 ZNF251 ZNF252P ZNF252P-AS1
ZNF253 ZNF26 ZNF263 ZNF264 ZNF267 ZNF268 ZNF271P ZNF274 ZNF276 ZNF277 ZNF280C ZNF280D ZNF282 ZNF286A ZNF292 ZNF3 ZNF300 ZNF322 ZNF326 ZNF333 ZNF335 ZNF337 ZNF33A ZNF33B ZNF34
ZNF341 ZNF343 ZNF362 ZNF367 ZNF37A ZNF384 ZNF391 ZNF394 ZNF397 ZNF398 ZNF408 ZNF410 ZNF414 ZNF425 ZNF436 ZNF436-AS1 ZNF44 ZNF440 ZNF441 ZNF442 ZNF443 ZNF444 ZNF445 ZNF451 ZNF460
ZNF487 ZNF490 ZNF491 ZNF497 ZNF501 ZNF503 ZNF503-AS2 ZNF512 ZNF512B ZNF516 ZNF517 ZNF518A ZNF524 ZNF526 ZNF527 ZNF543 ZNF552 ZNF554 ZNF556 ZNF557 ZNF561 ZNF563 ZNF564 ZNF565 ZNF57
ZNF572 ZNF573 ZNF579 ZNF581 ZNF584 ZNF589 ZNF596 ZNF598 ZNF619 ZNF620 ZNF621 ZNF622 ZNF625 ZNF625-ZNF20 ZNF627 ZNF628 ZNF629 ZNF638 ZNF639 ZNF644 ZNF646 ZNF653 ZNF655 ZNF664 ZNF664-RFLNA
ZNF668 ZNF669 ZNF670 ZNF670-ZNF695 ZNF672 ZNF678 ZNF687 ZNF688 ZNF689 ZNF69 ZNF692 ZNF696 ZNF7 ZNF700 ZNF703 ZNF706 ZNF708 ZNF710 ZNF721 ZNF737 ZNF740 ZNF747 ZNF749 ZNF76 ZNF764
ZNF766 ZNF767P ZNF768 ZNF770 ZNF771 ZNF775 ZNF778 ZNF780A ZNF781 ZNF783 ZNF784 ZNF786 ZNF787 ZNF789 ZNF79 ZNF791 ZNF799 ZNF8 ZNF800 ZNF805 ZNF823 ZNF827 ZNF830 ZNF837 ZNF839
ZNF84 ZNF862 ZNF878 ZNF91 ZNF92 ZNFX1 ZNG1A ZNG1B ZNG1C ZNG1E ZNG1F ZNHIT1 ZNHIT2 ZNHIT6 ZNRD2 ZNRF1 ZNRF2 ZNRF2P1 ZNRF2P2 ZNRF3 ZRANB2 ZRANB3 ZSCAN12 ZSCAN16 ZSCAN25
ZSCAN26 ZSCAN29 ZSCAN30 ZSCAN31 ZSCAN32 ZSCAN4 ZSCAN9 ZSWIM1 ZSWIM3 ZSWIM5 ZSWIM6 ZSWIM7 ZSWIM8 ZUP1 ZWILCH ZZEF1 ZZZ3
